increased prospore membrane formation
Schizosaccharomyces pombe, PomBase single-locus phenotype annotations

A cellular process phenotype in which prospore membrane formation is increased.

Identifier: FYPO:0004933
Synonyms: increased ascospore-type prospore membrane assembly; increased forespore membrane formation
Parent terms: is a abnormal prospore membrane formation

Genes whose perturbation gives this phenotype (1):
- mug28 (RNA-binding protein Mug28, implicated in mRNA processing): mug28delta (deletion, microscopy) PMID:20410137
